adult antennal lobe projection neuron adPN
Drosophila melanogaster, FlyBase phenotype annotations (phenotypic class, or the anatomical structure affected)

An adult antennal lobe projection neuron that is derived from neuroblast ALad1 (FBbt:00067346). All of these neurons have axons that fasciculate with the medial antennal lobe tract (mALT) and innervate the lateral horn.

Identifier: FBbt:00007438
Synonyms: adPN; adult adPN; adult projection neuron adPN
Parent terms: is a supraesophageal ganglion neuron; is a adult ALad1 lineage neuron; is a antennal lobe projection neuron adPN; is a medial antennal lobe tract projection neuron
Child terms with annotated genes: adult uniglomerular antennal lobe projection neuron adPN (30)

Genes whose perturbation gives this phenotype (2):
- drl (derailed): drl<unspecified> PMID:25378162; drl<unspecified> (somatic clone) PMID:25378162
- drosha (drosha): drosha<21K11> (somatic clone) PMID:24474768

Further genes annotated to more specific terms (28):
- Dcr-1 (Dicer-1)
- velo (veloren)
- tup (tailup)
- meigo (medial glomeruli)
- ems (empty spiracles)
- pasha (partner of drosha)
- GlyRS (Glycyl-tRNA synthetase)
- lwr (lesswright)
- Snr1 (Snf5-related 1)
- SMC1 (Structural maintenance of chromosomes 1)
- AGO1 (Argonaute-1)
- Bap55 (Brahma associated protein 55kD)
- pros (prospero)
- HDAC1 (Histone deacetylase 1)
- acj6 (abnormal chemosensory jump 6)
- Tbcb (Tubulin-binding cofactor B)
- Toll-6 (Toll-6)
- tko (technical knockout)
- dom (domino)
- Sumo (Small ubiquitin like modifier)
- Tbcd (Tubulin-binding cofactor D)
- Rab5 (Rab5)
- Strip (Striatin interacting protein)
- brm (brahma)
- lola (longitudinals lacking)
- Dscam1 (Down syndrome cell adhesion molecule 1)
- E(Pc) (Enhancer of Polycomb)
- nub (nubbin)
